# CFL1

Organism: Homo sapiens
Source: Harmonizome dataset NURSA Protein-Protein Interactions
Set type: interacting protein
Association: protein-protein associations by co-occurrence of proteins in complexes recovered using IP-MS
Measurement: protein complex by immuno-precipitation followed by mass spectrometry

cofilin 1 (non-muscle). The protein encoded by this gene can polymerize and depolymerize F-actin and G-actin in a pH-dependent manner. Increased phosphorylation of this protein by LIM kinase aids in Rho-induced reorganization of the actin cytoskeleton. Cofilin is a widely distributed intracellular actin-modulating protein that binds and depolymerizes filamentous F-actin and inhibits the polymerization of monomeric G-actin in a pH-dependent manner. It is involved in the translocation of actin-cofilin complex from cytoplasm to nucleus.[supplied by OMIM, Apr 2004] (NCBI Entrez Gene Database, 1072)

Genes (1):
PEBP1

Link: http://www.ncbi.nlm.nih.gov/gene/1072
